Organism: Candidozyma auris
Source: Gene Ontology annotations
Aspect: biological process
Evidence codes: IEA electronic annotation

Genes annotated directly (1):
- B9J08_005488: acts upstream of or within, IEA

GO term: rRNA acetylation involved in maturation of SSU-rRNA
Any rRNA acetylation that is involved in maturation of SSU-rRNA.
Identifier: GO:1904812
Synonyms: rRNA acetylation involved in SSU-rRNA maturation
Parent terms: is a rRNA acetylation; part of maturation of SSU-rRNA
